microRNA set: regulation of calcium ion transport (GO:0051924)
Species: Homo sapiens
Database: miEAA, GO Annotations indirect mature

microRNAs (227):
hsa-miR-6779-3p, hsa-miR-125a-5p, hsa-miR-6505-3p, hsa-miR-429, hsa-miR-4799-3p, hsa-miR-34b-3p, hsa-miR-4284, hsa-miR-1908-3p, hsa-miR-5088-3p, hsa-miR-195-5p, hsa-miR-6720-5p, hsa-miR-215-5p, hsa-miR-5194, hsa-let-7b-5p, hsa-miR-766-3p, hsa-miR-6850-3p, hsa-miR-30c-5p, hsa-miR-181b-5p, hsa-miR-6884-5p, hsa-miR-342-3p, hsa-miR-34c-5p, hsa-miR-503-5p, hsa-miR-6783-5p, hsa-miR-4793-3p, hsa-miR-5006-3p,
hsa-miR-34a-3p, hsa-miR-219a-5p, hsa-miR-34b-5p, hsa-miR-200c-3p, hsa-miR-224-5p, hsa-miR-3650, hsa-miR-181a-5p, hsa-miR-206, hsa-miR-24-2-5p, hsa-miR-5197-5p, hsa-let-7a-5p, hsa-miR-623, hsa-miR-4704-5p, hsa-miR-106b-5p, hsa-miR-31-5p, hsa-miR-665, hsa-miR-6859-5p, hsa-miR-3674, hsa-miR-1268a, hsa-miR-485-5p, hsa-miR-3685, hsa-miR-143-3p, hsa-miR-9-5p, hsa-miR-26a-1-3p, hsa-miR-6840-3p,
hsa-miR-4720-5p, hsa-miR-5787, hsa-miR-4505, hsa-miR-548u, hsa-miR-5001-3p, hsa-miR-451a, hsa-miR-423-5p, hsa-miR-497-5p, hsa-miR-3916, hsa-miR-647, hsa-miR-4252, hsa-miR-6821-5p, hsa-miR-1236-3p, hsa-miR-620, hsa-miR-1268b, hsa-miR-3171, hsa-let-7f-1-3p, hsa-miR-6814-5p, hsa-miR-21-5p, hsa-miR-6861-5p, hsa-miR-181d-5p, hsa-miR-15b-5p, hsa-miR-4786-3p, hsa-miR-4769-3p, hsa-miR-4301,
hsa-miR-875-3p, hsa-miR-185-5p, hsa-miR-6734-5p, hsa-miR-630, hsa-miR-6784-5p, hsa-miR-182-5p, hsa-miR-877-5p, hsa-miR-4711-3p, hsa-miR-16-1-3p, hsa-miR-3156-3p, hsa-miR-544a, hsa-miR-4732-5p, hsa-miR-6828-5p, hsa-miR-494-3p, hsa-miR-15a-3p, hsa-miR-4727-5p, hsa-miR-4799-5p, hsa-miR-635, hsa-miR-29b-3p, hsa-miR-17-3p, hsa-miR-148b-3p, hsa-miR-1292-3p, hsa-miR-30e-5p, hsa-miR-4731-5p, hsa-miR-4470,
hsa-miR-96-5p, hsa-miR-34a-5p, hsa-miR-3125, hsa-miR-769-3p, hsa-miR-4668-5p, hsa-miR-135b-5p, hsa-miR-7843-3p, hsa-miR-4713-3p, hsa-miR-1180-3p, hsa-miR-508-5p, hsa-miR-638, hsa-miR-192-5p, hsa-miR-3184-5p, hsa-miR-155-3p, hsa-miR-4509, hsa-miR-30a-5p, hsa-miR-98-5p, hsa-miR-4642, hsa-miR-146b-5p, hsa-miR-125b-5p, hsa-miR-5571-5p, hsa-miR-376c-3p, hsa-let-7b-3p, hsa-miR-4753-3p, hsa-miR-4638-5p,
hsa-miR-1226-5p, hsa-miR-4801, hsa-miR-6875-3p, hsa-miR-6832-5p, hsa-miR-15a-5p, hsa-miR-6809-3p, hsa-miR-6738-5p, hsa-miR-708-5p, hsa-miR-1-3p, hsa-miR-6776-5p, hsa-miR-4731-3p, hsa-miR-7703, hsa-miR-4267, hsa-miR-204-5p, hsa-miR-532-3p, hsa-miR-1270, hsa-miR-448, hsa-miR-4755-5p, hsa-miR-1284, hsa-miR-1299, hsa-miR-98-3p, hsa-miR-320b, hsa-miR-6793-3p, hsa-miR-16-5p, hsa-miR-1304-5p,
hsa-miR-29c-3p, hsa-miR-6817-5p, hsa-miR-196a-3p, hsa-miR-4683, hsa-miR-103a-3p, hsa-miR-139-5p, hsa-miR-4789-5p, hsa-miR-135a-5p, hsa-miR-4695-5p, hsa-miR-33b-5p, hsa-miR-185-3p, hsa-miR-1228-3p, hsa-miR-1915-3p, hsa-miR-136-5p, hsa-miR-6128, hsa-miR-877-3p, hsa-miR-1231, hsa-miR-211-5p, hsa-miR-140-3p, hsa-miR-6738-3p, hsa-miR-4446-5p, hsa-miR-365a-3p, hsa-miR-4768-3p, hsa-miR-7161-5p, hsa-miR-4537,
hsa-miR-24-3p, hsa-miR-8055, hsa-miR-186-5p, hsa-miR-6890-3p, hsa-miR-184, hsa-miR-93-5p, hsa-miR-7-5p, hsa-miR-155-5p, hsa-miR-1185-2-3p, hsa-miR-375-3p, hsa-miR-450b-3p, hsa-let-7a-3p, hsa-miR-483-3p, hsa-miR-17-5p, hsa-miR-153-3p, hsa-miR-5588-5p, hsa-miR-200b-3p, hsa-miR-181c-5p, hsa-miR-449a, hsa-miR-519d-3p, hsa-miR-122-5p, hsa-miR-6834-5p, hsa-miR-30d-5p, hsa-miR-18a-5p, hsa-miR-1185-1-3p,
hsa-miR-4665-3p, hsa-miR-320a-3p, hsa-miR-148a-3p, hsa-miR-205-5p, hsa-miR-8087, hsa-miR-20b-5p, hsa-miR-671-5p, hsa-let-7f-2-3p, hsa-miR-2116-3p, hsa-miR-5580-3p, hsa-miR-6749-3p, hsa-miR-1914-3p, hsa-miR-331-3p, hsa-miR-4538, hsa-miR-126-3p, hsa-miR-4778-3p, hsa-miR-6774-5p, hsa-miR-30b-5p, hsa-miR-6079, hsa-miR-196b-5p, hsa-miR-4453, hsa-miR-20a-5p, hsa-miR-4744, hsa-miR-335-5p, hsa-miR-3133,
hsa-miR-190b-5p, hsa-miR-29a-3p
